Organism: Mus musculus
Source: miEAA, miRTarBase mature

microRNAs (4):
- mmu-miR-1194
- mmu-miR-494-3p
- mmu-miR-539-5p
- mmu-miR-706

microRNA set: Syne2
